Kinase: SIK1 (salt inducible kinase 1)
Species: Homo sapiens
Database: KEA3, GTEx.coexp library
Content: genes co-expressed with the kinase across GTEx samples

Co-expressed genes (300):
AADACL2, ABCA12, ABHD12B, ACAD9, ACER1, ACVR1B, ACVR2A, ADAM15, ADGRF2P, ADGRF4, ADNP2, ADRB2, AHNAK2, ALDH3B2, ALOX12B, ALOXE3, ANKRD35, APCDD1, ARHGEF19, ARHGEF5, ASPRV1, ATP6V1C2, ATP7A, AVPI1, BARD1,
BICD2, BLMH, BNIPL, BPIFC, C2CD4D, C3orf52, C6orf15, CALML5, CAMSAP3, CAPNS2, CARD14, CARD18, CASP14, CASZ1, CCL27, CD1A, CD207, CDC42BPG, CDHR1, CDSN, CDX4, CENPP, CERS3, CLDN1, CLEC2A,
CNOT2, COL17A1, COL7A1, CPA4, CTNNBIP1, CWH43, CXCL14, CYP27C1, CYP4F22, DAPL1, DCT, DEGS1, DEGS2, DLX3, DLX5, DMKN, DNMBP, DSC1, DSC3, DSG1, DSP, EDDM13, EEF2K, EFNA3, EFNA4,
EGFR, EGR3, ELOVL4, EPHB3, EPHB6, EPHX3, ETS2, ETV3, EXPH5, FAM110A, FGF22, FLG, FLG2, FOXN1, GAL3ST4, GAN, GATA3, GJB3, GJB4, GJB5, GPRIN2, GRHL2, GSDMA, HELT, HES1,
HNRNPA1P33, HOPX, HOXC13-AS, HR, HS3ST6, IDE, IFFO2, IGFL2, IGFL3, IL17RE, IL20RA, IL20RB, IL36B, IL36R, IL36RN, IL37, IL38, IPPK, IRF6, IRX2, IRX3, IRX4, IRX5, ITPRIP, JUP,
KCNK7, KLC3, KLF3, KLF4, KLF5, KLF6, KLF8, KLK11, KLK5, KLK7, KLRF2, KPLCE, KPRP, KRT1, KRT10, KRT14, KRT2, KRT23, KRT42P, KRT77, KRT80, KRTDAP, LAMB4, LAMTOR4, LCE1A,
LCE1B, LCE1C, LCE2B, LCE2C, LCE5A, LGALS7, LGALSL, LINC00640, LINC00681, LINC01254, LINC01550, LINC01679, LINC01805, LINC02067, LINC02247, LIPK, LIPM, LONRF1, LORICRIN, LRIT2, LRP4-AS1, LY6G6C, LYPD3, LYPD5, LYPD6B,
MAGI1-IT1, METRNL, MFSD2A, MIDEAS, MIR567, MLANA, MLIP-IT1, MYC, MYCL, NDEL1, NECTIN4, NIPAL1, NIPAL4, NKPD1, NLRP10, NR1D1, OR5P2, OR5P3, OTULIN, OVCH2, OVOL1-AS1, PARD6G, PER1, PER2, PERP,
PGLYRP3, PGLYRP4, PHLDB3, PKP1, PKP3, PLA2G2F, PLA2G3, PLA2G4E, PLA2G4E-AS1, PLA2G4F, PLEKHN1, PNLIPRP3, PNPLA1, POF1B, POU2F3, POU3F1, PPP1R13L, PPP1R14C, PSAPL1, PTPN13, RAB40C, RALBP1, RAPGEFL1, RDH12, RDH13,
REEP4, RNF227, RNF39, RORA, RPLP1, RPS6KB2, SACK1B, SACK1C, SACK1G, SBSN, SDC1, SDR42E1, SDR9C7, SERPINA12, SERPINB12, SERPINB5, SERPINB7, SERPINB8, SLC10A6, SLC12A9-AS1, SLC39A2, SLC46A2, SLCO4A1-AS1, SMAD5-AS1, SNX21,
SP6, SPPL3, SPTLC3, SPTSSB, STARD5, STK24, SYT8, TANC1, TAS1R2, TET3, TFAP2A, TFAP2C, TGM5, THEM5, TINCR, TLCD3A, TMEM45A, TMEM86A, TMPRSS13, TNFRSF19, TNS4, TOB1, TP63, TREX2, TRIM29,
TRIM35, TRPM1, TRPV3, TSNARE1, TUFT1, TYR, UGT3A2, UNC93A, VANGL2, VAV3, VPS36, WEE1, WFDC5, WNT16, WNT3, WNT4, WNT7B, XG, XKRX, ZFP36L1, ZNF273, ZNF385A, ZNF440, ZNF57, ZNF750
